L-proline catabolic process
Bos taurus, Gene Ontology annotations

The chemical reactions and pathways resulting in the breakdown of L-proline.

Identifier: GO:0006562
Synonyms: proline breakdown; proline catabolism; proline degradation
Parent terms: is a L-proline metabolic process; is a amino acid catabolic process; is a proteinogenic amino acid catabolic process
Aspect: biological process
Evidence codes: IBA biological aspect of ancestor; IEA electronic annotation

Genes annotated directly (3):
- PRODH2 (proline dehydrogenase 2): involved in, IEA
- ALDH4A1 (aldehyde dehydrogenase 4 family member A1): involved in, IEA
- PRODH (proline dehydrogenase 1): involved in, IEA; IBA
